Relations of Homo sapiens ZNF394 in MSigDB transcription factor motif sets, through Pathway Commons

ZNF394 has its expression controlled by ELK1; GABPA; GABPB2.